GO term: dopaminergic synapse
Species: Canis lupus familiaris
Database: Gene Ontology annotations
Description: A synapse that uses dopamine as a neurotransmitter.
Identifier: GO:0098691
Parent terms: is a synapse
Aspect: cellular component
Evidence codes: IEA electronic annotation

Genes annotated directly: is active in, IEA (9):
ADRA2A, CHRNA4, CHRNA5, DRD2, NLGN2, PRKN, SLC18A2, SV2C, SYT11
